Organism: Bos taurus
Source: Gene Ontology annotations
Aspect: biological process
Evidence codes: IBA biological aspect of ancestor; IEA electronic annotation

Genes annotated directly (4):
- CSTL1 (cystatin like 1): involved in, IEA
- ADAM10 (ADAM metallopeptidase domain 10): involved in, IEA
- ADAM17 (ADAM metallopeptidase domain 17): involved in, IEA
- MEP1A (meprin A subunit alpha): involved in, IBA

Further genes annotated to more specific terms (23):
- PRCP (prolylcarboxypeptidase)
- PCSK1N (proprotein convertase subtilisin/kexin type 1 inhibitor)
- PCSK2 (proprotein convertase subtilisin/kexin type 2)
- ACE2 (angiotensin converting enzyme 2)
- PCSK6 (proprotein convertase subtilisin/kexin type 6)
- ECE1 (endothelin converting enzyme 1)
- YIPF5 (Yip1 domain family member 5)
- P4HB (prolyl 4-hydroxylase subunit beta)
- ACE3 (angiotensin I converting enzyme 3)
- CTSV (cathepsin V)
- SLC30A8 (solute carrier family 30 member 8)
- FURIN (furin, paired basic amino acid cleaving enzyme)
- PCSK1 (proprotein convertase subtilisin/kexin type 1)
- ACE (angiotensin I converting enzyme)
- ANPEP (alanyl aminopeptidase, membrane)
- MME (membrane metalloendopeptidase)
- ENPEP (glutamyl aminopeptidase)
- ECE2 (endothelin converting enzyme 2)
- PREP (prolyl endopeptidase)
- SCG5 (secretogranin V)
- PCSK4 (proprotein convertase subtilisin/kexin type 4)
- REN (renin)
- CORIN (corin, serine peptidase)

GO term: signaling receptor ligand precursor processing
The cleavage of a peptide bond in a precursor form of a signaling receptor ligand, resulting in the mature (active) form of the ligand.
Identifier: GO:0140448
Parent terms: is a protein processing
Child terms with annotated genes: peptide hormone processing (24); neuropeptide processing (1); cytokine precursor processing (2)
